Transcription factor: Nupr1 (nuclear protein transcription regulator 1)
Species: Mus musculus
Database: TFLink, small-scale evidence

Targets (6):
- Paxip1 (PAX interacting (with transcription-activation domain) protein 1): inferred by curator [TRRUST]; PMID 29087512, 11940591
- Tcf19 (transcription factor 19): inferred by curator [TRRUST]; PMID 23900510, 29087512
- Ep300 (E1A binding protein p300): inferred by curator [TRRUST]; PMID 29087512, 11940591
- Hmox1 (heme oxygenase 1): inferred by curator [TRRUST]; PMID 29087512, 25475530
- Ccna2 (cyclin A2): inferred by curator [TRRUST]; PMID 23900510, 29087512
- Gcg (glucagon): inferred by curator [TRRUST]; PMID 29087512, 11940591
